Gene list: NCI-H841
Species: Homo sapiens
Database: Harmonizome dataset COSMIC Cell Line Gene Mutation Profiles
Description: disease: carcinoma; variant small cell lung cancer (lung primary) (Cell Line Ontology, CLO_0008122)
Set type: cell line
Association: gene-cell line associations by mutation of gene in cell line
Measurement: gene mutation by data aggregation

Genes (405):
ACHE, ACIN1, ACTG1, ADAMTS19, ADAMTS4, ADAMTS6, ADAMTS8, ADAMTSL2, ADGB, ADGRA1, ADGRF2P, ADGRV1, ADPRHL1, AFF1, AFG2B, AHSG, AKR1A1, AKR1C3, ALDH16A1, ALDH1A1, ALDH1L1, ALDH3A1, ANKRD36, ANO5, ANP32B,
APBA3, APBB3, APOBEC1, AQP7, ARHGAP22, ARHGAP32, ARHGAP6, ARHGEF25, ARID1A, ASAP1, ASPN, ATAD2, ATP7B, ATRX, AVPR2, AXDND1, BCCIP, BCL11A, BCL3, BLTP3A, BRINP2, BUD13, C1QC, C2CD5, CACNA1E,
CAD, CANT1, CASQ1, CASZ1, CCDC12, CCDC134, CCDC57, CCDC61, CCS, CD300LF, CD93, CDH18, CDHR5, CDKL1, CDR2L, CEL, CEP120, CHD9, CHRM2, CLASP1, CLEC4F, COG7, COG8, COL19A1, COL22A1,
COL4A5, COP1, COPB1, CSMD3, CTAGE1, CTNNA3, CTSL, CTTN, CUX1, CYFIP1, CYP2C8, DBX1, DCTN4, DCXR, DDR2, DDX60L, DLG2, DOCK2, DOK2, DOP1B, DSC2, DSCAM, DST, DUSP16, EIF3M,
EML5, ENO1, ERBB2, ERCC6L2, ESCO2, EYS, FAM76B, FAM9A, FAT3, FDFT1, FKBP2, FKBP6, FLNC, FMO2, FMO4, FNDC7, FRAS1, FRG1, FRG1BP, GABRA3, GALNT17, GALNTL5, GARIN1A, GATAD2B, GBF1,
GBP7, GIMAP6, GLI3, GOLGA8R, GOLIM4, GPN1, GPR35, GPR78, GRID2IP, GRIK3, GRIK4, GRIN2C, GRK6, GYPA, H1-6, H2AC15, H3C6, HACE1, HADHA, HAND2, HECW1, HELZ2, HEPACAM2, HEXIM2, HGD,
HIVEP1, HIVEP2, HIVEP3, HLA-DPB1, HORMAD1, HOXB4, HRNR, HSCB, HYDIN, IFI16, IFRD2, IGF1R, IGF2R, IGSF9B, IL17RD, IMMT, IMPA1, INSIG1, ITPR2, KAT6B, KCNJ16, KCNK16, KCNQ5, KCNT2, KDM2A,
KDM2B, KIAA1217, KIAA2013, KIF17, KIF21A, KIF3C, KLHDC8B, KLK12, KLK4, KMT2C, KRT20, KRT33B, KRTAP10-6, KRTAP13-2, KRTAP4-7, KRTAP4-9, LCE2D, LOC541473, LPL, LRP2, LRRC49, LRRC8A, LRRN3, LSP1, LSR,
LZTS2, MACF1, MAEL, MAL, MAOB, MAP3K6, MAP7D1, MAPT, MAST4, MATN1, MC2R, MDFI, MDN1, METTL13, MGAM, MKI67, MRPL45, MS4A14, MSH6, MTHFD1, MUC16, MUC19, MUCL3, MYH8, MYO16,
MYO1B, NAF1, NAV1, NBEAL1, NBPF10, NBR1, NCR1, NEFM, NHP2, NHSL1, NLGN1, NOG, NPHS1, NPM3, NR1H4, NR4A2, NRIP2, NRP1, NRXN1, NRXN3, NSD1, NSMAF, NUCB2, NUMA1, NUP205,
NUP214, NYNRIN, OBSCN, OR12D2, OR1C1, OR4K13, OR4X1, OR52M1, OR5AC2, OR5AU1, OR8H1, OXCT1, P2RX5, PAPPA2, PBRM1, PCDHB11, PCDHB15, PCDHGA12, PCMTD1, PENK, PHC3, PI4K2A, PIK3R1, PIP4K2A, PIWIL2,
PKD1L2, PKHD1L1, PLEKHH2, PLLP, PLXNB2, POLQ, POLR1F, PON3, PPWD1, PRCP, PRG4, PRKN, PRODH, PTCH2, PTPN12, PTPRD, PTPRR, PYCR2, QRFPR, RAD54L, RASGEF1B, RASGRP1, RBM43, RCOR1, RDH16,
RICTOR, RIPPLY3, RNF152, RNF213, RNGTT, ROBO4, RP1, RPS6KC1, RYR1, SART1, SCAF11, SCARF1, SCN1A, SCN9A, SEC24C, SEPTIN3, SERPINB10, SERPINB8, SETBP1, SGIP1, SGK1, SHROOM2, SIPA1L2, SKAP1, SLC17A1,
SLC17A6, SLC22A9, SLC25A10, SLC25A13, SLC39A11, SLC51B, SLC9D1, SLCO4C1, SLIT3, SMARCA4, SORCS1, SORL1, SPAG11A, SPG7, SPOCK3, SPON1, SPTB, SPTY2D1, SRGAP1, STAB2, STK17A, STK40, STOML3, STT3B, SULT1C3,
SUPT20H, SV2A, SYT2, TACC2, TAL1, TBC1D9B, TBPL2, TEX15, TGFBR3, TGM1, THRB, THSD7B, TLNRD1, TMEM132D, TMEM168, TMPRSS15, TNFRSF11B, TNFSF14, TNKS, TOX, TP53, TPTE, TRIM15, TSLIG3C, TUBGCP3,
TULP2, UBA2, UBA6, URB1, USP31, USP45, USP6NL, UTRN, VWA2, VWDE, WASL, WDR35, WDR36, YEATS2, YIPF1, YME1L1, ZBTB49, ZFHX4, ZFPM2, ZMYM2, ZNF107, ZNF215, ZNF345, ZNF385C, ZNF507,
ZNF534, ZNF607, ZNF646, ZNF69, ZRANB3
